# Charcot-Marie-Tooth disease dominant intermediate E

Organism: Xenopus tropicalis
Source: Alliance of Genome Resources disease annotations
Evidence codes: IEA electronic annotation

A Charcot-Marie-Tooth disease intermediate type that has material basis in heterozygous mutation in the INF2 gene on chromosome 14q32.

Associated genes (4):
- LOC100496216 (FH2 domain-containing protein 1): implicated via orthology, IEA based on form3 (Dme)
- inf2 (inverted formin, FH2 and WH2 domain containing): implicated via orthology, IEA based on INF2 (Hsa), form3 (Dme)
- LOC100489883 (FH2 domain-containing protein 1): implicated via orthology, IEA based on form3 (Dme)
- fhdc1 (FH2 domain containing 1): implicated via orthology, IEA based on form3 (Dme)

Identifier: DOID:0110205
Synonyms: autosomal dominant intermediate Charcot-Marie-Tooth disease type E; Charcot-Marie-Tooth disease-nephropathy syndrome; CHARCOT-MARIE-TOOTH NEUROPATHY WITH FOCAL SEGMENTAL GLOMERULONEPHRITIS; CMTDIE
Parent terms: is a Charcot-Marie-Tooth disease intermediate type; is a autosomal dominant disease
